Organism: Homo sapiens
Source: ChEA3 tissue library, adipose
Content: genes co-expressed with the factor in samples of this tissue

Co-expressed genes (300):
MED13, DMXL1, TRIP12, BDP1, KDM5A, TOGARAM1, VPS13A, MKLN1, RIF1, SETX, ARHGAP5, CLASP2, USP9X, CEP350, ZNF800, BRWD1, SPG11, ERCC6L2, BRAF, ZBED6, ATAD2B, ZNF292, USP45, UBR5, SBNO1,
ZNF644, CHD9, USP34, BIRC6, CPLANE1, PHF20L1, TRAF6, ZNF451, CAMSAP2, KIAA0825, NF1, HECTD1, UBR3, XRN1, RANBP2, ZNF236, DDHD1, QSER1, CCSER2, VPS13C, TRPM7, DIP2B, HELZ, PDS5A, XPO4,
ICE1, ZNF484, AFF4, BLTP1, SRFBP1, APLF, PHACTR2, PRDM5, TRIP11, PIK3C2A, ALMS1, ZNF81, UBR1, NPAT, N4BP2, PUS7L, LRP6, RBMS3, REST, ARFGEF1, ZDBF2, ZNF148, ATRX, TMED8, UBE3A,
PPP2R3A, ZNF407, FANCM, PCNX1, TTC21B, DDX6, BTBD7, ASH1L, FRYL, ZBTB10, PPP6R3, OTULIN, ANKRD26, USF3, AVL9, VCPIP1, PTAR1, INVS, KIDINS220, DIS3, GIGYF2, FNDC3B, ZNF708, GAPVD1, MIB1,
CRYBG3, VPS13D, APC, KIAA0586, RAB3GAP2, NBEAL1, AKAP11, SCAF11, PHF3, RAPGEF6, FRS2, SHPRH, MLH3, CHD6, RB1CC1, RLIM, BLTP3B, ARFGEF2, CCDC7, MAP3K2, KDM4C, ANKRD17, MPHOSPH9, HOOK3, MSH3,
ATG2B, LATS1, ZNF91, SYDE2, UTP20, SOCS4, ATF7IP, TMEM33, CSPP1, ZBTB37, HIPK3, ATL3, SPICE1, BRWD3, WDFY3, HERC1, JMY, MCM9, TUT4, SPATA1, AKAP9, MDN1, MACF1, ZNF808, DENND4C,
FBXL4, LTN1, CDK13, DICER1, MIA3, USP25, DOCK7, JMJD1C, TIGD1, ZFYVE9, BRD10, RALGAPA1, PALS1, KANSL1L, PIKFYVE, LPP, DST, ZNF106, ZNF587B, DNAJC13, NAA25, ZC3H12C, TRDMT1, LIN54, DYNC2H1,
SMG1, SCLT1, WASHC4, KIF1B, MTAP, TOR1AIP2, XIAP, TAS2R30, USP38, POLK, RC3H2, PLEKHA5, INTS2, SLC30A4, RELL1, YAF2, CCDC169, ELK4, ZNF776, ZZZ3, INO80D, ZNF480, FNIP1, TMPPE, ZBTB41,
ZNF782, UTRN, EXOC8, ZNF264, ZBTB24, TEX35, LNPEP, POFUT3, KMT2C, TEX10, ZEB2, PCM1, ZNF141, CYP20A1, RP11-454F8.2, PURA, PPIP5K2, AQR, TASOR, TAF2, CDC73, ADAM32, PGBD2, ASXL2, TBL1XR1,
FNDC3A, ATM, ABCA1, SCAPER, SMAD2, RP11-749H20.3, DZIP3, FMO5, GOLGA4, ITPR2, ACAP2, SRD5A1, MAML2, PHC3, ZNF621, FCRL5, LRRC58, RALGAPA1P1, PBRM1, MYCBP2, ZNF780A, ZNF429, VIRMA, CDC42BPA, CFL1P1,
RO60, ZNF654, SCAI, ZFYVE16, TMEM106B, ZNF626, MCPH1, ZNF780B, PDE12, ROCK2, THAP6, DNAJC16, LARP1B, LHFPL5, UBE4A, SLK, RELCH, ANKIB1, GCFC2, CCNT1, TRAPPC3L, MBD5, FYB2, ITCH, SMG1P3,
APPBP2, NIPBL, MED13L, TECRL, NRDE2, AGO3, RP11-288K12.1, LYST, USP37, GPATCH2L, RP11-526D8.11, CCDC171, MTPAP, PAXIP1, RLF, CDK12, FBXO15, RSF1, ATE1, ZNF417, SECISBP2L, BAZ2B, AHCTF1, CDC27, TASOR2

Transcription factor: CLOCK (clock circadian regulator)
